Organism: Drosophila melanogaster
Source: FlyBase gene groups

Members (12):
CaBP1 ERp44 CG9302 Qsox2 Qsox4 Qsox1 ERp60 CG18132 Qsox3 prtp Pdi CG10029

Gene group: Protein disulfide isomerases (PDI)
Identifier: FBgg0000821
Parent terms: subgroup of Intramolecular oxidoreductases (INTO)
